larval thoracic lateral multidendritic neuron ldaA
Drosophila melanogaster, Alliance of Genome Resources curated wild-type expression

Most ventral multidendritic neuron of the larval thoracic lateral cluster.

Identifier: FBbt:00002031
Synonyms: thoracic lda
Parent terms: is a dendritic arborizing neuron; is a larval thoracic lateral multidendritic neuron

Genes expressed here (1):
- ct (cut): (embryonic stage 16, immunohistochemistry) PMID:12654247
